Gene list: positive regulation of lipase activity
Species: Homo sapiens
Database: Harmonizome dataset GO Biological Process Annotations 2015
Description: Any process that increases the frequency, rate or extent of lipase activity, the hydrolysis of a lipid or phospholipid. (Gene Ontology, GO_0060193)
Link: http://amigo.geneontology.org/amigo/term/GO:0060193
Set type: biological process

Genes (88):
- ABHD5 (abhydrolase domain containing 5, lysophosphatidic acid acyltransferase)
- ABL2 (ABL proto-oncogene 2, non-receptor tyrosine kinase)
- ADCY1 (adenylate cyclase 1)
- ADCY2 (adenylate cyclase 2)
- ADCY3 (adenylate cyclase 3)
- ADCY4 (adenylate cyclase 4)
- ADCY5 (adenylate cyclase 5)
- ADCY6 (adenylate cyclase 6)
- ADCY7 (adenylate cyclase 7)
- ADCY8 (adenylate cyclase 8)
- ADCY9 (adenylate cyclase 9)
- ADCYAP1R1 (ADCYAP receptor type I)
- ADRA1A (adrenoceptor alpha 1A)
- AGT (angiotensinogen)
- AGTR1 (angiotensin II receptor type 1)
- ANG (angiogenin)
- APOA1 (apolipoprotein A1)
- APOA5 (apolipoprotein A5)
- APOC2 (apolipoprotein C2)
- APOH (apolipoprotein H)
- ARF4 (ARF GTPase 4)
- ARL1 (ARF like GTPase 1)
- AVPR1A (arginine vasopressin receptor 1A)
- AVPR1B (arginine vasopressin receptor 1B)
- C5AR1 (complement C5a receptor 1)
- CAMK4 (calcium/calmodulin dependent protein kinase IV)
- CCL5 (C-C motif chemokine ligand 5)
- CCN1 (cellular communication network factor 1)
- CREB1 (cAMP responsive element binding protein 1)
- EDNRA (endothelin receptor type A)
- EGFR (epidermal growth factor receptor)
- ESR1 (estrogen receptor 1)
- FGF2 (fibroblast growth factor 2)
- FGFR1 (fibroblast growth factor receptor 1)
- FGFR2 (fibroblast growth factor receptor 2)
- FGFR3 (fibroblast growth factor receptor 3)
- FLT1 (fms related receptor tyrosine kinase 1)
- GNA13 (G protein subunit alpha 13)
- GNA15 (G protein subunit alpha 15)
- GNAQ (G protein subunit alpha q)
- GPIHBP1 (glycosylphosphatidylinositol anchored high density lipoprotein binding protein 1)
- GPR55 (G protein-coupled receptor 55)
- GRK2 (G protein-coupled receptor kinase 2)
- HTR2A (5-hydroxytryptamine receptor 2A)
- HTR2B (5-hydroxytryptamine receptor 2B)
- ITK (IL2 inducible T cell kinase)
- ITPR1 (inositol 1,4,5-trisphosphate receptor type 1)
- ITPR2 (inositol 1,4,5-trisphosphate receptor type 2)
- ITPR3 (inositol 1,4,5-trisphosphate receptor type 3)
- KIT (KIT proto-oncogene, receptor tyrosine kinase)
- LMF1 (lipase maturation factor 1)
- LPAR1 (lysophosphatidic acid receptor 1)
- LPAR2 (lysophosphatidic acid receptor 2)
- MS4A2 (membrane spanning 4-domains A2)
- NGF (nerve growth factor)
- NMUR1 (neuromedin U receptor 1)
- NMUR2 (neuromedin U receptor 2)
- NR1H2 (nuclear receptor subfamily 1 group H member 2)
- NR1H3 (nuclear receptor subfamily 1 group H member 3)
- NTRK1 (neurotrophic receptor tyrosine kinase 1)
- PDE1A (phosphodiesterase 1A)
- PDE1B (phosphodiesterase 1B)
- PDE1C (phosphodiesterase 1C)
- PDGFRA (platelet derived growth factor receptor alpha)
- PDGFRB (platelet derived growth factor receptor beta)
- PDPK1 (3-phosphoinositide dependent protein kinase 1)
- PLA2G1B (phospholipase A2 group IB)
- PLA2G5 (phospholipase A2 group V)
- PLCB2 (phospholipase C beta 2)
- PLCG1 (phospholipase C gamma 1)
- PLIN5 (perilipin 5)
- PNLIP (pancreatic lipase)
- PRKACA (protein kinase cAMP-activated catalytic subunit alpha)
- PRKACB (protein kinase cAMP-activated catalytic subunit beta)
- PRKACG (protein kinase cAMP-activated catalytic subunit gamma)
- PRKAR1A (protein kinase cAMP-dependent type I regulatory subunit alpha)
- PRKAR1B (protein kinase cAMP-dependent type I regulatory subunit beta)
- PRKAR2A (protein kinase cAMP-dependent type II regulatory subunit alpha)
- PRKAR2B (protein kinase cAMP-dependent type II regulatory subunit beta)
- PRKCA (protein kinase C alpha)
- PRKCD (protein kinase C delta)
- PRKCE (protein kinase C epsilon)
- PRKCG (protein kinase C gamma)
- PRKCZ (protein kinase C zeta)
- RASGRP4 (RAS guanyl releasing protein 4)
- S1PR4 (sphingosine-1-phosphate receptor 4)
- SELE (selectin E)
- TXK (TXK tyrosine kinase)
